Organism: Aspergillus nidulans FGSC A4
Source: Gene Ontology annotations
Aspect: molecular function
Evidence codes: IBA biological aspect of ancestor; IEA electronic annotation; IMP mutant phenotype

Genes annotated directly (1):
- gdhA: enables, IMP PMID:4146234; IMP PMID:4148302; IBA; IEA

GO term: L-glutamate dehydrogenase (NADP+) activity
Catalysis of the reaction: L-glutamate + NADP+ + H2O = 2-oxoglutarate + NH4+ + NADPH + H+.
Identifier: GO:0004354
Parent terms: is a L-glutamate dehydrogenase [NAD(P)+] activity
